Organism: Candidozyma auris
Source: Gene Ontology annotations
Aspect: molecular function
Evidence codes: IEA electronic annotation

Genes annotated directly (2):
- B9J08_000419: enables, IEA
- CJI97_000419: enables, IEA

GO term: electron-transferring-flavoprotein dehydrogenase activity
Catalysis of the reaction: a ubiquinone + reduced [electron-transfer flavoprotein] = a ubiquinol + H+ + oxidized [electron-transfer flavoprotein].
Identifier: GO:0004174
Parent terms: is a electron transfer activity; is a oxidoreductase activity, acting on the CH-NH group of donors, quinone or similar compound as acceptor
